# cytoplasmic translation

Organism: Canis lupus familiaris
Source: Gene Ontology annotations
Aspect: biological process
Evidence codes: IBA biological aspect of ancestor; IEA electronic annotation; ISS sequence or structural similarity

The chemical reactions and pathways resulting in the formation of a protein in the cytoplasm. This is a ribosome-mediated process in which the information in messenger RNA (mRNA) is used to specify the sequence of amino acids in the protein.

Genes annotated directly (1):
- RPL18 (ribosomal protein L18): involved in, ISS; IBA

Genes annotated directly: involved in, IBA; IEA (60):
- A0A8I3N5V6
- A0A8I3S3N1
- RPLP0 (ribosomal protein lateral stalk subunit P0)
- A0A8I3PES0
- A0A8I3Q5J9
- A0A8I3MIL1
- RPL22 (ribosomal protein L22)
- LOC100856299 (60S ribosomal protein L6-like)
- LOC119876411 (60S ribosomal protein L31-like)
- A0A8I3S4B1
- LOC106557693 (60S ribosomal protein L31-like)
- LOC106557880 (60S ribosomal protein L31-like)
- LOC106559787 (60S ribosomal protein L17)
- LOC119864693 (40S ribosomal protein S29-like)
- A0A8I3S3I3
- A0A8I3NEV9
- LOC490332 (60S ribosomal protein L31-like)
- LOC119864483 (60S ribosomal protein L31)
- RPS21 (ribosomal protein S21)
- LOC106559613 (60S ribosomal protein L17-like)
- A0A8I3QX28
- A0A8I3PFY3
- LOC102153530 (60S ribosomal protein L29-like)
- A0A8I3Q654
- A0A8I3N253
- A0A8I3NTA3
- A0A8I3S5Y0
- LOC111096978 (60S ribosomal protein L31-like)
- A0A8I3N0R0
- A0A8I3NRG8
- A0A8I3MF17
- RPL18A (ribosomal protein L18a)
- RPL15 (ribosomal protein L15)
- A0A8I3PJX7
- A0A8I3RZN9
- LOC607191 (60S ribosomal protein L31-like)
- A0A8I3SAH2
- A0A8I3Q7M1
- A0A8I3PCR9
- LOC119872019 (60S ribosomal protein L31-like)
- A0A8I3NXS2
- LOC119871403 (60S ribosomal protein L17)
- A0A8I3P1A7
- A0A8I3MWI7
- A0A8I3RTS4
- LOC106559504 (60S ribosomal protein L31-like)
- A0A8I3N3Q2
- A0A8I3N6Y5
- A0A8I3Q703
- A0A8I3PBF2
- RPL8 (ribosomal protein L8)
- RPL9 (ribosomal protein L9)
- A0A8I3PNK6
- A0A8I3QVP2
- A0A8I3PIG4
- LOC100683928 (60S ribosomal protein L31-like)
- A0A8I3MYT3
- A0A8I3MFN0
- RPL24 (ribosomal protein L24)
- A0A8I3NKT5

Genes annotated directly: involved in, IEA (20):
A0A8I3MTG8 A0A8I3N9B2 A0A8I3NL12 A0A8I3NVL4 FTSJ1 GTPBP1 LOC106558887 RPL10A RPL13 RPL13A RPL19 RPL22L1 RPL27 RPL28 RPL7A RPLP1 RPS28 RPS29 UBA52 ZC3H15

Genes annotated directly: involved in, IBA (45):
RPSA, DRG2, LOC119868317, A0A8I3P308, LOC102156556, A0A8I3RX87, A0A8I3P6U7, A0A8I3MQA9, A0A8I3NKF2, LOC106559170, A0A8I3Q1L2, LOC119879425, DRG1, LOC100687687, LOC100685290, A0A8I3NBC5, A0A8I3Q5J8, LOC100686364, LOC106557657, LOC119868360, RPL36AL, A0A8I3MYX0, LOC106557682, RPL38, LOC119866623,
RPL29, A0A8I3NJK5, A0A8I3PEN2, A0A8I3PM43, A0A8I3P7V1, LOC102157323, A0A8I3ML69, LOC100684485, LOC106558419, LOC100856611, LOC119865614, LOC610388, LOC100687166, A0A8I3MY50, A0A8I3NNW4, RPL36, LOC119873878, LOC608703, LOC119870509, LOC102155800

Further genes annotated to more specific terms (62):
- EIF2B1 (eukaryotic translation initiation factor 2B subunit alpha)
- EIF3G (eukaryotic translation initiation factor 3 subunit G)
- A0A8I3PNI8
- EIF3A (eukaryotic translation initiation factor 3 subunit A)
- EIF3F (eukaryotic translation initiation factor 3 subunit F)
- EIF4A2 (eukaryotic translation initiation factor 4A2)
- EIF3B (eukaryotic translation initiation factor 3 subunit B)
- SLBP (stem-loop histone mRNA binding protein)
- EIF2D (eukaryotic translation initiation factor 2D)
- EIF4A1 (eukaryotic translation initiation factor 4A1)
- A0A8I3NX46
- MTIF2 (mitochondrial translational initiation factor 2)
- CDK5RAP3 (CDK5 regulatory subunit associated protein 3)
- RPLP2 (ribosomal protein lateral stalk subunit P2)
- USP10 (ubiquitin specific peptidase 10)
- EIF2B3 (eukaryotic translation initiation factor 2B subunit gamma)
- ELAC1 (elaC ribonuclease Z 1)
- TRIP4 (thyroid hormone receptor interactor 4)
- ZNF598 (zinc finger protein 598, E3 ubiquitin ligase)
- EIF3I (eukaryotic translation initiation factor 3 subunit I)
- ETF1 (eukaryotic translation termination factor 1)
- EIF3M (eukaryotic translation initiation factor 3 subunit M)
- SAYSD1 (SAYSVFN motif domain containing 1)
- LTN1 (listerin E3 ubiquitin protein ligase 1)
- ASCC2 (activating signal cointegrator 1 complex subunit 2)
- MCTS1 (MCTS1 re-initiation and release factor)
- EIF3L (eukaryotic translation initiation factor 3 subunit L)
- DDRGK1 (DDRGK domain containing 1)
- MTRFR (mitochondrial translation release factor in rescue)
- PTRH1 (peptidyl-tRNA hydrolase 1 homolog)
- LOC479795 (eukaryotic translation initiation factor 3 subunit C)
- TRNT1 (tRNA nucleotidyl transferase 1)
- A0A8I3N1I0
- KLHDC10 (kelch domain containing 10)
- LOC487150 (malignant T-cell-amplified sequence 1-like)
- MTRES1 (mitochondrial transcription rescue factor 1)
- EIF5 (eukaryotic translation initiation factor 5)
- SKIC3 (SKI3 subunit of superkiller complex)
- GCN1 (GCN1 activator of EIF2AK4)
- EIF2B2 (eukaryotic translation initiation factor 2B subunit beta)
- EIF3J (eukaryotic translation initiation factor 3 subunit J)
- EIF2S3 (eukaryotic translation initiation factor 2 subunit gamma)
- LOC119868749 (eukaryotic translation initiation factor 2 subunit 3, X-linked-like)
- ANKZF1 (ankyrin repeat and zinc finger peptidyl tRNA hydrolase 1)
- MIF4GD (MIF4G domain containing)
- DHX29 (DExH-box helicase 29)
- RNF25 (ring finger protein 25)
- DENR (density regulated re-initiation and release factor)
- UFSP2 (UFM1 specific peptidase 2)
- RNF14 (ring finger protein 14)
- EIF2S2 (eukaryotic translation initiation factor 2 subunit beta)
- NEMF (nuclear export mediator factor)
- TCF25 (transcription factor 25)
- EIF2B5 (eukaryotic translation initiation factor 2B subunit epsilon)
- A0A8I3P779
- ASCC3 (activating signal cointegrator 1 complex subunit 3)
- LOC612587 (eukaryotic translation initiation factor 2 subunit 2-like)
- EIF3H (eukaryotic translation initiation factor 3 subunit H)
- MRPL58 (mitochondrial ribosomal protein L58)
- EIF3K (eukaryotic translation initiation factor 3 subunit K)
- EIF3E (eukaryotic translation initiation factor 3 subunit E)
- EIF3D (eukaryotic translation initiation factor 3 subunit D)

Identifier: GO:0002181
Parent terms: is a translation
Child terms with annotated genes: cytoplasmic translational elongation (25); cytoplasmic translational initiation (36); cytoplasmic translational termination (1)
